GO term: intracellular copper ion homeostasis
Species: Gallus gallus
Database: Gene Ontology annotations
Description: A homeostatic process involved in the maintenance of a steady state level of copper ions within a cell.
Identifier: GO:0006878
Synonyms: cellular copper ion homeostasis
Parent terms: is a intracellular monoatomic cation homeostasis; is a copper ion homeostasis
Aspect: biological process
Evidence codes: IBA biological aspect of ancestor; IEA electronic annotation

Genes annotated directly (5):
- ARF1 (ADP ribosylation factor 1): involved in, IEA
- ATP7B (ATPase copper transporting beta): involved in, IBA
- ATP7A (ATPase, Cu++ transporting, alpha polypeptide): involved in, IBA; IEA
- CP (ceruloplasmin): involved in, IEA
- ANKRD9 (ankyrin repeat domain 9): involved in, IEA
